Organism: Xenopus tropicalis
Source: Gene Ontology annotations
Aspect: molecular function
Evidence codes: IBA biological aspect of ancestor; IEA electronic annotation

Genes annotated directly (1):
- cln5 (CLN5, intracellular trafficking protein): enables, IBA

Genes annotated directly: enables, IEA (9):
cd38, ctbs, hpse, hpse2, LOC100494478, manea, maneal, mutyh, neil1

Further genes annotated to more specific terms (105):
abhd10, adprh, adprs, agl, amy2a, amy2b, bst1, cemip, cemip2, chia, chit1, edem1, edem2, edem3, engase, fuca1, fuca2, gaa, gabpb1, gabpb2, galc, ganab, ganc, gba1, gba2,
gba3, gbe1, gla, glb1, glb1l, glb1l2, gne, gusb, hexb, hexd, hexdl, hyal1, hyal2, hyal4, idua, kl, klb, lct, lct.2, lctl, LOC100485534, LOC100485630, LOC100491930, LOC100493166, LOC100494358,
LOC116407060, LOC493544, lyg2, lyz, macrod1, macrod2, man1a1, man1a2, man1b1, man1c1, man2a1, man2a2, man2b1, man2b2, man2c1, manba, mbd4, MGC89221, mogs, mpg, myorg, naga, naglu, neil2, neil3,
neu1, neu3, neu3.2, neu3.3, neu4, nthl1, oga, ogg1, otog, otogl, otogl2, parg, pgghg, prkacb, sap130, sarm1, sdk2, si, smug1, spaca5, spaca5l.2, spacal, spam1, tdg, treh,
ung, XB5727514, XB5740036, XB5763442, XB5872372

GO term: hydrolase activity, acting on glycosyl bonds
Catalysis of the hydrolysis of any glycosyl bond.
Identifier: GO:0016798
Synonyms: glycosidase activity
Parent terms: is a hydrolase activity
Child terms with annotated genes: hydrolase activity, hydrolyzing O-glycosyl compounds (92); hydrolase activity, hydrolyzing N-glycosyl compounds (22)
